blood vessel diameter maintenance
Xenopus tropicalis, Gene Ontology annotations

Any process that modulates the diameter of blood vessels.

Identifier: GO:0097746
Synonyms: blood vessel diameter homeostasis; regulation of blood vessel diameter
Parent terms: is a vascular process in circulatory system; is a regulation of tube diameter; part of blood circulation
Child terms with annotated genes: regulation of vasoconstriction (19); vasoconstriction (12); vasodilation (6)
Aspect: biological process
Evidence codes: IEA electronic annotation

Genes annotated directly: acts upstream of or within, IEA (8):
uts2rl, uts2b, uts2rl2, uts2r, agtr2, uts2rl3, uts2, adrb2

Further genes annotated to more specific terms (32):
bdkrb2, edn1, edn2, htr1d, drd1, hrh1, htr1a, avpr1a, htr7l, edn3, adra1b, avpr1b, adra1d, gper1, adra2c, tbxa2r, agtr1, hrh2, LOC116412276, htr1b, htr7, ednra, htr2b, adora2b, avpr2c,
adrb1, oxtr, adra1a, ednrb2, ednrb, LOC101733812, avpr2
